Organism: Mus musculus
Source: CellMarker 2.0
Tissue: Peritoneum
Condition: normal

Marker genes (1):
- Pdgfrb (platelet derived growth factor receptor, beta polypeptide): experiment (PMID 35354953)

Cell type: Fibroblast, Peritoneum
Cell Ontology: CL:0000057
Papers: Neutrophils direct preexisting matrix to initiate repair in damaged tissues. Nature immunology 2022 (PMID 35354953)
